negative regulation of nuclear-transcribed mRNA catabolic process, deadenylation-dependent decay
Canis lupus familiaris, Gene Ontology annotations

Any process that stops, prevents or reduces the frequency, rate or extent of nuclear-transcribed mRNA catabolic process, deadenylation-dependent decay.

Identifier: GO:1900152
Synonyms: down regulation of deadenylation-dependent mRNA decay; down regulation of mRNA breakdown, deadenylation-dependent decay; down regulation of mRNA catabolic process, deadenylation-dependent; down regulation of mRNA catabolic process, deadenylylation-dependent; down regulation of mRNA catabolism, deadenylation-dependent; down regulation of mRNA catabolism, deadenylylation-dependent
Parent terms: is a regulation of nuclear-transcribed mRNA catabolic process, deadenylation-dependent decay; is a negative regulation of mRNA catabolic process
Regulates: negatively regulates nuclear-transcribed mRNA catabolic process, deadenylation-dependent decay
Child terms with annotated genes: negative regulation of nuclear-transcribed mRNA poly(A) tail shortening (3)
Aspect: biological process
Evidence codes: IEA electronic annotation

Genes annotated directly: involved in, IEA (5):
- CSDE1 (cold shock domain containing E1)
- DHX9 (DExH-box helicase 9)
- HNRNPD (heterogeneous nuclear ribonucleoprotein D)
- IGF2BP1 (insulin like growth factor 2 mRNA binding protein 1)
- SYNCRIP (synaptotagmin binding cytoplasmic RNA interacting protein)

Further genes annotated to more specific terms (3):
- TENT4A (terminal nucleotidyltransferase 4A)
- TENT4B (terminal nucleotidyltransferase 4B)
- TOB1 (transducer of ERBB2, 1)
